Organism: Homo sapiens
Source: DisGeNET, all sources
Class: Disease or Syndrome

Score 0.3 or more (9):
NSD2, LETM1, FGFRL1, MSX1, NELFA, CTBP1, WHCR, CPLX1, WTRS

Score below 0.1, mostly text-mined (25):
HTC2 IL33R FGFR3 CDKN2A SET ALB DRD5 EZH2 GH1 RBPJ OXA1L S100A9 WFS1 ZNF141 SLBP CDK2AP2 TACC3 SUB1 RPP14 LAMTOR2 LAP3 SF3B6 NICOL1 H3P8 H3P10

Disease: Wolf-Hirschhorn Syndrome
UMLS: C1956097
